Organism: Homo sapiens
Source: Harmonizome dataset PFOCR Pathway Figure Associations 2023
Set type: pathway

Genes (10):
SHH, SMO, WNT9B, FGF20, FGFR1, GATA4, FGF16, FGF9, FGF2, GLI2

Set: PMC2843003__F3
Epicardial-Myocardial Signaling Directing Coronary Vasculogenesis. (Pathway Figure Optical Character Recognition, )
Study: PMC2843003
Link: https://pfocr.wikipathways.org/figures/PMC2843003__F3.html
